arl14
Danio rerio, FishEnrichr library GO Biological Process 2018

Set type: genes annotated to a Gene Ontology biological process

Genes (53):
arf1, arf4a, arf4b, arfip1, arfip2a, arfip2b, arfrp1, arl11, arl4ca, arl4cb, cse1l, ift22, ift27, kif13a, nup188, nutf2, nutf2l, rab11ba, rab11bb, rab39ba, rab3aa, rab3b, rab3c, rab40b, rab40c,
rab42a, rab4a, rab4b, rab7a, ranbp3a, ranbp3b, sgsm1a, sgsm1b, si:ch1073-165f9, si:dkey-238d18, si:dkey-28e7, si:dkey-34d22, snf8, snx27a, snx27b, stx1a, stx1b, stx3a, tbc1d30, trak2, trim23, vps26a, vps26b, vps26c, wls,
xpo4, xpo7, zgc:101559
